Organism: Homo sapiens
Source: MSigDB 2026.2.Hs, GO biological process

Members (7):
MIR19B1, AKAP6, EDN1, MIR199A1, MIR208A, MIR19A, IGF1

Gene list: GOBP_POSITIVE_REGULATION_OF_CELL_GROWTH_INVOLVED_IN_CARDIAC_MUSCLE_CELL_DEVELOPMENT
positive regulation of cell growth involved in cardiac muscle cell development
Exact source: GO:0061051
